Organism: Homo sapiens
Source: MSigDB 2026.2.Hs, GO biological process

Members (5):
ATP1B1, CAV1, FLOT2, MYADM, NEGR1

Gene list: GOBP_PROTEIN_LOCALIZATION_TO_PLASMA_MEMBRANE_RAFT
protein localization to plasma membrane raft
Exact source: GO:0044860
